# BLOOD MODULE 2 4 RIBOSOMAL PROTEINS

Organism: Homo sapiens
Source: SignatureDB (Staudt laboratory)

Genes (107):
AKR1B1, ALKBH7, APRT, ARIH2, ATP5F1D, ATP5MG, ATP5PO, ATXN7L3B, BTF3, VPS51, MAPKAPK5-AS1, BACC1, URI1, SNHG32, CCNB1IP1, CCNI, CERK, COMMD6, COX7C, CRYL1, EEF1B2, EEF1D, EEF2, EIF2D, EIF3E, EIF3F, EIF3H, EIF3K, ERGIC3, FAM168B, FBL, FBXW4, RACK1, GTF3A, HINT1, HNRNPDL, ILKAP, KLHDC2, LAS1L, LOC100506548, LOC100507303, LOC550643, LSM14A, MIOS, MPRIP, CMC4, MZT2A, MZT2B, NACA, NAP1L1, NHP2, NPM1, NSA2, PDCD2, PEBP1, PFDN5, PITPNC1, POLR2I, PPIA, PQBP1, PRPF31, RPL10A, RPL12, RPL13, RPL13A, RPL14, RPL15, RPL22, RPL24, RPL3, RPL35, RPL35A, RPL36, RPL36A, RPL4, RPL5, RPL6, RPL7, RPL8, RPLP0, RPLP2, RPS10, RPS14, RPS16, RPS19, RPS20, RPS21, RPS27A, RPS5, RPS6, RPS7, RPS8, RPS9, SET, SF3A3, SIVA1, SNHG6, SNHG8, SNRPD2, TIMM13, TOMM7, TTF1, UBE2D2, UNC119B, UQCRB, UXT, ZNF32
